# PMC7579926-12920 2020 782 MOESM2 ESM.xls-Immune141 UP-ensembl Gene Id

Organism: Homo sapiens
Source: Enrichr library Rummagene signatures
Set type: gene sets mined from supplementary tables of open-access papers
Resource: https://rummagene.com/

Labelled up (137):
- ADAM8 (ADAM metallopeptidase domain 8)
- ADCY7 (adenylate cyclase 7)
- ALOX5AP (arachidonate 5-lipoxygenase activating protein)
- AOAH (acyloxyacyl hydrolase)
- ARHGAP15 (Rho GTPase activating protein 15)
- ARHGDIB (Rho GDP dissociation inhibitor beta)
- ARHGEF6 (Rac/Cdc42 guanine nucleotide exchange factor 6)
- BCL2A1 (BCL2 related protein A1)
- BIN2 (bridging integrator 2)
- CASP1 (caspase 1)
- CCDC69 (coiled-coil domain containing 69)
- CCR7 (C-C motif chemokine receptor 7)
- CD2 (CD2 molecule)
- CD247 (CD247 molecule)
- CD27 (CD27 molecule)
- CD300A (CD300a molecule)
- CD302 (CD302 molecule)
- CD37 (CD37 molecule)
- CD3D (CD3 delta subunit of T-cell receptor complex)
- CD48 (CD48 molecule)
- CD52 (CD52 molecule)
- CD53 (CD53 molecule)
- CD69 (CD69 molecule)
- CD74 (CD74 molecule)
- CLEC4A (C-type lectin domain family 4 member A)
- CORO1A (coronin 1A)
- CST7 (cystatin F)
- CSTA (cystatin A)
- CTSS (cathepsin S)
- CYBB (cytochrome b-245 beta chain)
- DOCK2 (dedicator of cytokinesis 2)
- EMP3 (epithelial membrane protein 3 (MAM blood group))
- EVI2B (ecotropic viral integration site 2B)
- FCER1G (Fc epsilon receptor Ig)
- FGL2 (fibrinogen like 2)
- FGR (FGR proto-oncogene, Src family tyrosine kinase)
- FLI1 (Fli-1 proto-oncogene, ETS transcription factor)
- FYB1 (FYN binding protein 1)
- GBP1 (guanylate binding protein 1)
- GBP2 (guanylate binding protein 2)
- GBP3 (guanylate binding protein 3)
- GIMAP4 (GTPase, IMAP family member 4)
- GIMAP6 (GTPase, IMAP family member 6)
- GLRX (glutaredoxin)
- GMFG (glia maturation factor gamma)
- GMIP (GEM interacting protein)
- GPR65 (G protein-coupled receptor 65)
- GZMB (granzyme B)
- GZMH (granzyme H)
- GZMK (granzyme K)
- HCK (HCK proto-oncogene, Src family tyrosine kinase)
- HCLS1 (hematopoietic cell-specific Lyn substrate 1)
- IFI30 (IFI30 lysosomal thiol reductase)
- IKZF1 (IKAROS family zinc finger 1)
- IL10RA (interleukin 10 receptor subunit alpha)
- IL18RAP (interleukin 18 receptor accessory protein)
- IL2RB (interleukin 2 receptor subunit beta)
- IL2RG (interleukin 2 receptor subunit gamma)
- IL4R (interleukin 4 receptor)
- IL7R (interleukin 7 receptor)
- IRF8 (interferon regulatory factor 8)
- ITGA4 (integrin subunit alpha 4)
- ITGAL (integrin subunit alpha L)
- ITGB2 (integrin subunit beta 2)
- ITK (IL2 inducible T cell kinase)
- KLRB1 (killer cell lectin like receptor B1)
- KLRC4-KLRK1 (KLRC4-KLRK1 readthrough)
- KLRK1 (killer cell lectin like receptor K1)
- LAIR1 (leukocyte associated immunoglobulin like receptor 1)
- LAIR2 (leukocyte associated immunoglobulin like receptor 2)
- LAPTM5 (lysosomal protein transmembrane 5)
- LCK (LCK proto-oncogene, Src family tyrosine kinase)
- LCP2 (lymphocyte cytosolic protein 2)
- LGALS9 (galectin 9)
- LGALS9B (galectin 9B)
- LGALS9C (galectin 9C)
- LILRA1 (leukocyte immunoglobulin like receptor A1)
- LILRA2 (leukocyte immunoglobulin like receptor A2)
- LILRA3 (leukocyte immunoglobulin like receptor A3)
- LILRA4 (leukocyte immunoglobulin like receptor A4)
- LILRA6 (leukocyte immunoglobulin like receptor A6)
- LILRB1 (leukocyte immunoglobulin like receptor B1)
- LILRB2 (leukocyte immunoglobulin like receptor B2)
- LILRB5 (leukocyte immunoglobulin like receptor B5)
- LPXN (leupaxin)
- LSP1 (lymphocyte specific protein 1)
- LY96 (lymphocyte antigen 96)
- LYZ (lysozyme)
- MAFB (MAF bZIP transcription factor B)
- MFSD1 (major facilitator superfamily domain containing 1)
- MICAL1 (microtubule associated monooxygenase, calponin and LIM domain containing 1)
- MNDA (myeloid cell nuclear differentiation antigen)
- MSN (moesin)
- MYO1F (myosin IF)
- NCF2 (neutrophil cytosolic factor 2)
- NCF4 (neutrophil cytosolic factor 4)
- NCKAP1L (NCK associated protein 1 like)
- NFKBIA (NFKB inhibitor alpha)
- NKG7 (natural killer cell granule protein 7)
- P2RY14 (purinergic receptor P2Y14)
- PLEK (pleckstrin)
- PRF1 (perforin 1)
- PSTPIP1 (proline-serine-threonine phosphatase interacting protein 1)
- PTGER2 (prostaglandin E receptor 2)
- PTGER4 (prostaglandin E receptor 4)
- PTPRC (protein tyrosine phosphatase receptor type C)
- PTPRCAP (protein tyrosine phosphatase receptor type C associated protein)
- PTPRE (protein tyrosine phosphatase receptor type E)
- PVRIG (PVR related immunoglobulin domain containing)
- PYHIN1 (pyrin and HIN domain family member 1)
- RAB27A (RAB27A, member RAS oncogene family)
- RABGAP1L (RAB GTPase activating protein 1 like)
- RAC2 (Rac family small GTPase 2)
- RASSF2 (Ras association domain family member 2)
- RGS1 (regulator of G protein signaling 1)
- RHOG (ras homolog family member G)
- RHOH (ras homolog family member H)
- RNASE6 (ribonuclease A family member 6)
- S100A8 (S100 calcium binding protein A8)
- S100A9 (S100 calcium binding protein A9)
- SAMHD1 (SAM and HD domain containing deoxynucleoside triphosphate triphosphohydrolase 1)
- SELL (selectin L)
- SELPLG (selectin P ligand)
- SH2B3 (SH2B adaptor protein 3)
- SLA (Src like adaptor)
- SRGN (serglycin)
- TCIRG1 (T cell immune regulator 1, ATPase H+ transporting V0 subunit a3)
- TGFB1 (transforming growth factor beta 1)
- TNFAIP3 (TNF alpha induced protein 3)
- TNFRSF1B (TNF receptor superfamily member 1B)
- TPP1 (tripeptidyl peptidase 1)
- TPST2 (tyrosylprotein sulfotransferase 2)
- TRAF3IP3 (TRAF3 interacting protein 3)
- TYROBP (transmembrane immune signaling adaptor TYROBP)
- VAV1 (vav guanine nucleotide exchange factor 1)
- WIPF1 (WAS/WASL interacting protein family member 1)
- ZAP70 (zeta chain of T cell receptor associated protein kinase 70)

Study: PMC7579926
